retrograde trans-synaptic signaling by endocannabinoid
Homo sapiens, SynGO

GO term: GO:0098921

Annotated genes (2):
- CNR1 (cannabinoid receptor 1): PMID 11516401 (intacttissue, patchclamp, knockout)
- DAGLA (diacylglycerol lipase alpha): PMID 20159446 (intacttissue, em, knockout)
